# pH-gated sodium channel activity

Organism: Drosophila melanogaster
Source: Gene Ontology annotations
Aspect: molecular function
Evidence codes: IMP mutant phenotype

A gated channel activity that enables the transmembrane transfer of a sodium ion by a channel that opens in response to a change in pH.

Genes annotated directly (1):
- Recs1 (Recs1): enables, IMP PMID:34767445

Identifier: GO:0160125
Parent terms: is a ligand-gated sodium channel activity; is a pH-gated monoatomic ion channel activity
